Organism: Candida parapsilosis CDC317
Source: Gene Ontology annotations
Aspect: molecular function
Evidence codes: IEA electronic annotation

Genes annotated directly (1):
- MYO1 (myosin 1): enables, IEA

GO term: microfilament motor activity
A motor activity that generates movement along a microfilament, driven by ATP hydrolysis.
Identifier: GO:0000146
Synonyms: actin filament motor activity; actin-activated ATPase activity; actin-dependent ATPase activity; actin-filament motor activity
Parent terms: is a cytoskeletal motor activity; is a polypeptide conformation or assembly isomerase activity; is a ATP-dependent activity
